GO0030388 fructose 1 6 bisphosphate metabolic process
Rattus norvegicus, miEAA, miRWalk GO mature

microRNAs (1):
- rno-miR-122-5p
